Organism: Xenopus tropicalis
Source: Alliance of Genome Resources disease annotations
Evidence codes: IEA electronic annotation

Associated genes (1):
- ddx59 (DEAD-box helicase 59): implicated via orthology, IEA based on DDX59 (Hsa)

Disease: orofaciodigital syndrome V
An orofaciodigital syndrome that is characterized by postaxial polydactyly and median cleft of the upper lip and has material basis in homozygous mutation in the DDX59 gene on chromosome 1q32.
Identifier: DOID:0060375
Synonyms: DDX59-RELATED CONDITION; OFD5; OFDS V; oral-facial-digital syndrome 5; oral-facial-digital syndrome, type V; orofaciodigital syndrome 5
Parent terms: is a autosomal recessive disease; is a orofaciodigital syndrome
